area postrema
Mus musculus, Alliance of Genome Resources curated wild-type expression

Identifier: EMAPA:35143
Parent terms: part of medulla oblongata
Aspect: anatomical structure

Genes expressed here (11):
- Cul5 (cullin 5): (TS28, knock-in reporter) PMID:30269386; (TS27, knock-in reporter) PMID:30269386
- Gpr26 (G protein-coupled receptor 26): (TS28, RNA in situ) PMID:17363172
- Lingo1 (leucine rich repeat and Ig domain containing 1): (TS28, immunohistochemistry) PMID:18186492
- Npy2r (neuropeptide Y receptor Y2): (TS28, RNA in situ) PMID:9722158
- Phox2a (paired-like homeobox 2a): (TS27, immunohistochemistry) PMID:9374403
- Phox2b (paired-like homeobox 2b): (TS27, immunohistochemistry) PMID:9374403
- Prmt8 (protein arginine N-methyltransferase 8): (TS28, immunohistochemistry) PMID:19576965
- Slc29a4 (solute carrier family 29 (nucleoside transporters), member 4): (TS28, immunohistochemistry) PMID:17408864
- Tnk2 (tyrosine kinase, non-receptor, 2): (TS28, RNA in situ) PMID:16750431; (TS28, RNA in situ) PMID:16052498
- Tub (TUB bipartite transcription factor): (TS28, RNA in situ) PMID:9700199
- Vegfa (vascular endothelial growth factor A): (TS28, RNA in situ) PMID:1592003
